Disease: myofibrillar myopathy 10
Species: Xenopus tropicalis
Database: Alliance of Genome Resources disease annotations
Description: A myofibrillar myopathy characterized by onset of muscle pain, cramping, and exercise fatigue in the first or second decades of life that has material basis in homozygous or compound heterozygous mutation in the SVIL gene on chromosome 10p11.23.
Identifier: DOID:0112108
Synonyms: MFM10; SVIL-RELATED CONDITION
Parent terms: is a autosomal recessive disease; is a myofibrillar myopathy
Evidence codes: IEA electronic annotation

Associated genes (1):
- svil (supervillin): implicated via orthology, IEA based on SVIL (Hsa)
